# MECBOTAMAB VEDOTIN

Organism: Homo sapiens
Source: Harmonizome dataset DGIdb Drug Targets 2026
Set type: drug
Association: protein-drug associations by data aggregation and curation
Measurement: association by data aggregation

Genes (16):
AXL, TUBA1C, TUBB2B, TUBA3E, TUBA3C, TUBB4A, TUBA4A, TUBB3, TUBB6, TUBB8, TUBA1B, TUBB4B, TUBA1A, TUBB2A, TUBB1, TUBB

Link: https://dgidb.org/results?searchType=drug&searchTerms=MECBOTAMAB VEDOTIN
